# small lung lobe

Organism: Mus musculus (genes given as human orthologs)
Source: Harmonizome dataset MPO Gene-Phenotype Associations
Set type: phenotype
Association: gene-phenotype associations from phenotyping studies of knockout mice
Measurement: association by various assays depending on phenotype

reduced size of any of the anatomically and functionally distinct subunits (lobes) comprising the left or right lung, where each lobe receives air from its own secondary bronchus and is separated from it neighbors by one or more fissures (walls of connective tissue) (Mammalian Phenotype Ontology, MP_0010976)

Genes (7):
PTK7 VANGL2 CITED2 TCF21 CELSR1 FGF18 GRHL2

Link: http://www.informatics.jax.org/searches/Phat.cgi?id=MP:0010976
